Organism: Arabidopsis thaliana
Source: AGRIS AtRegNet (part 5 of 5)

DAP-seq targets, PMID 27203113, continued:
AGL26, AT1G14345, AT3G57470, 3BETAHSD/D1, AT4G34780, AT1G34160, AT4G16260, AT1G55170, AT4G32378, NIA1, AT1G35560, AT5G36230, JAZ8, AT4G30540, OASC, AT2G40680, AT1G29000, AT5G35605, XGD1, AT5G36160, AT3G04010, ATCHX1, AT4G30350, LAX1, AT1G67950,
AT5G66440, AT1G76728, ACBP5, AT3G29647, AT5G10130, AT2G13623, AT1G45140, BPC5, AT1G31790, AT5G21378, AT5G37890, DMR6, AT4G16000, FRB1, NAC103, AT1G16320, CYCA1;2, AT1G77580, AT1G52695, PLDP1, AT1G66830, P40, AT5G16100, TUB8, AT3G45460,
AT1G27550, AT2G34030, CHR17, GORK, AT3G07030, APRR2, AT2G04820, UMAMIT17, AGP7, AT5G55720, SAC3A, CDPK9, CYP83B1, AT3G01230, AT4G01960, AT3G23970, ASML2, AT4G13580, AT1G62780, AT3G22961, NRPD2A, XT2, KAS III, RALFL32, AT4G00130,
HVA22C, AT1G46120, AT4G01760, MAB1, ATPMEPCRD, AT5G67120, ftsh3, AT2G21235, AT1G15640, GolS4, AT1G07050, HCF153, AT4G19760, OLI2, AT1G36070, AT5G25840, AT1G29520, AT5G14080, FAD8, NTT1, AT5G37310, AT2G05950, AT1G64385, AT2G13115, VIN3,
LAC3, AT3G30280, CYP76G1, AT5G40150, AT5G37795, AT5G45120, AT4G07803, ULP1B, AT5G28523, ABR1, WNK7, AT5G26670, AT2G34540, AT2G10760, AT1G68920, WNK9, AT1G58410, AT3G29220, DIN2, AT1G27020, AT3G51400, HUA1, GDU5, RTV1, AT3G12830,
TOPP4, AT1G61688, TCX2, AT2G27930, PIFI, BCAT4, AFB5, AT3G22430, VIP1, AT2G25605, AT2G35585, CLF, AT4G07664, AT1G48490, LSD1, CLE19, G6PD5, YSL7, AT3G42950, AT3G42203, ASHH1, AT5G37140, AT2G27080, AT2G06285, AT2G06950,
AT1G34575, AT1G24256, CNX7, CLV1, AT2G36500, AT1G58310, MYB81, AT2G07760, AT2G22145, SNL2, PK1B, AT4G13180, AT1G50280, AT3G50376, AT3G60200, AT5G35780, AT2G04220, AT2G45390, MIR172e, AT5G19090, ABCA1, PIRL9, AT5G53815, AT3G30750, AT1G77930,
AT3G42550, AT3G49220, AT4G32870, AT1G77093, AT1G57710, AT3G60690, AT2G30695, GrxC5, AT1G75394, BGLU18, AT1G54905, AT3G43291, PORA, NHL3, AT1G19540, AT1G15890, AT2G11830, AT1G62301, SEX1, AT2G17340, AT4G32295, AT5G12420, AT5G51812, AT5G05600, AT2G38600,
TCP17, AT3G23530, VSR2, AT3G05932, BLH7, AT2G11630, DRIP2, ERCC1, NRT2:1, AT1G21323, AT1G60330, AT5G13560, MIR172c, AT1G33743, AT5G04700, GRP7, AT5G49690, AT2G47540, AT3G20590, AT1G25472, CYP705A18, AT5G10990, AT4G12360, ILP1, AAO3,
AT5G33270, AT3G29797, AtRZ-1c, YSL1, GH9B13, AT1G02760, AT1G59770, AT3G29185, AT5G22580, SADHU4-1, DRD1, AT5G26020, AT2G23690, AT4G16660, AT2G21570, AT1G34041, PYL11, ATG8D, NAC100, AT2G11405, FD, AT1G60900, AT5G36080, TIL2, AT3G06970,
SSL2, PIN7, GCP4, AT2G02700, AT2G15000, CINV2, CYP702A2, AT4G22592, AT1G21660, GMI1, AT4G08240, XPO1B, HL, AT4G07496, AT1G30020, AT1G19740, AT5G47130, AT5G40275, PHT4;2, ACS8, FAMT, AT1G20940, AT2G28570, AT5G56260, AT5G38212,
ROD1, AT5G18640, CYP714A2, AT3G31915, AT5G57170, MIR863, ALY1, AT4G05475, AT4G09468, AT1G22100, AT1G61260, AT1G04380, AT5G25800, AT1G04360, AT3G51270, Lhca5, AGL91, AT5G49040, IBR3, AT2G02660, AT5G60700, AT1G11690, PAL1, FZF, GGT2,
AT1G56210, AT5G50115, AT2G32910, AT2G12408, PDLP1, AT2G31130, AT2G29170, AT2G06060, AT1G08315, AT1G29965, emb1129, AT4G03824, AT2G24240, CYP707A2, TUB5, ARF10, LACS3, AT3G45830, AT4G25400, AT3G62650, IAR4, AT4G25660, AT4G15160, AT5G37470, GLR2.1,
SCPL34, GulLO7, GALT1, RALFL8, PHT1;4, AT3G60980, AT1G20530, AT2G35250, AT3G28810, AT3G27870, ROC1, AT5G56975, AT5G47000, ZFN2, AT1G32763, AT4G00070, AT5G13500, YUC1, FH4, PARP2, FANCM, AT4G33480, AT4G13030, SSI2, WCRKC1,
NPC1, MIR396a, PSK4, AT5G64341, mtHsc70-1, PANK2, AT4G10520, AT1G76620, TLP4, PHS2, PLAT2, MIR157d, ABCC14, AT1G65140, AT5G52390, AT1G02391, CTF2B, EARLI1, AT1G78030, AT4G30370, PCN, SYD, AT3G42086, AT3G45480, AT5G44418,
AGL102, AT1G49000, AT4G10320, CalS7, AT2G24510, AT2G03860, EXL2, AT1G65550, AT1G02710, AT4G13840, TMT1, PSBP-1, AT2G06020, AT2G04045, ESL1, UCH2, AT4G17450, FTRA1, CYP71B12, AT5G08695, CRF12, EDA10, RAC10, AT4G32375, MIR165a,
AT5G61680, AFB3, CYCD2;1, AT2G21290, AT1G14730, AT2G40420, AT1G20390, PP2-B11, AT1G53450, AT1G36395, CYP72A14, LAC12, AT2G19140, BGLU32, AT5G44570, AT3G43833, AT3G15250, AT5G15120, ABCA10, RPS11-BETA, PDLP3, CYP702A5, CYP86A7, AT1G70180, LSH2,
AT1G30630, ML4, AT4G32350, CRF2, ABCB19, AT1G09245, EMB3111, AT2G16225, MYB21, AT5G22560, AGL71, AT5G48750, MEA, AT1G33813, AT2G27780, AT5G24775, MOT1, AT2G13190, AT2G03570, AT1G28180, AT5G28170, RR20, GDPD3, AT4G12423, EID1,
AT1G77090, AFO, AT4G00420, AT1G51000, APL, CLL1, AT1G21090, AT4G18340, AT5G45113, AT4G07940, AT3G13950, AT3G44830, SKOR, AT2G43420, AT1G26590, AT2G39920, AT1G19310, UBC34, AT3G46400, AT3G54290, AT3G50270, AT2G05087, AT1G35435, AT1G49740, AT2G42080,
AT5G33350, AT5G60760, TDR1, AT1G47520, AT2G01060, NOV, AT1G67510, AT1G63140, AT3G55640, NAPRT1, bHLH121, SCN1, AT5G28821, AT1G47705, UGT85A5, RIBA3, AT1G73580, AT1G07100, AT2G17710, AT1G17430, SERK5, AT2G03740, AT4G25250, FLA17, MAPKKK18,
TOC1, AT3G22850, AT2G29430, AT5G65580, WPP1, AT5G13600, AT1G48090, AT1G13607, RLP28, AT1G09195, AT5G65340, AT2G27775, AUR2, AT2G16030, AT3G59210, AT5G05350, AT3G42791, AT2G45990, AT3G61500, ZFHD1, AT4G38480, AT5G24350, AT1G07190, AT3G01300, AT2G20010,
AT1G70990, AT4G22960, XRN3, AT4G12275, ATSTE24, ADAP, AT5G56100, AT3G45620, KCS21, AT3G25610, RLP16, PAKRP1, AT5G39000, AT2G01840, AT5G38350, AT2G07290, AT2G22030, NPGR2, AT3G27327, AT2G46050, AT4G29390, CYCP4;3, NANA, AT1G11145, COBL8,
AT2G47310, AT1G53282, AT3G17570, DML2, LON3, AT3G21338, AT5G27947, ABCG15, TAS3b, AT3G05610, DIN10, AT3G03670, CER3, CHX17, AT2G03930, AT2G40250, AT3G49550, AT5G56050, GSTU8, ZFWD1, HOL1, PUM18, AT3G29774, LBD39, ECT4,
AT3G17152, AT1G55000, AT5G42320, AT4G22990, AGL44, AT4G38890, AT4G40070, MSH3, AT1G51050, AGL95, AT1G68490, AT1G27890, AT1G52155, MAKR4, AT3G47250, AT3G29762, MSRB5, AT2G33280, AT1G70150, AT1G21695, FRO6, AT5G35775, AT2G33720, AT4G25235, GDU3,
EXPA4, ATS3, AT3G55780, SWEET14, CHR4, AT1G31440, AT3G52920, ARF13, TSD2, AT3G29260, LBD40, ACC2, AT5G66816, AT5G37380, AT2G28040, PGM3, AT3G10240, AT3G62907, AT5G63200, SEC5A, GAE6, AT5G06120, MURE, EIF3B-2, SIP2,
AT3G33172, AT3G30721, AT1G65875, MYB5, AT1G65200, RBL, RALFL30, AT4G19930, AT4G26130, RARE1, AT5G61240, AT5G62720, AT3G43420, WRKY49, CLV3, ATHSP22.0, AT5G35540, SCRL12, AT1G33940, AT4G39270, FQR1, AT4G39360, AT1G53420, AT5G41401, AT1G26911,
SS4, AT3G02890, AT3G15357, AT1G28150, AT5G17000, AT4G20115, XTH26, AT5G60390, AT4G16240, AT1G48080, MYB92, CDT1B, AT2G18970, AT4G19450, AT5G31905, AT5G11700, AtMYB103, AT5G40720, AT2G22590, GASA3, AT2G19385, AT4G22170, MRPL11, KNAT4, EXL3,
AT1G12230, AT2G30020, RTFL2, MSL2, CYP79A4P, HB26, A/N-InvD, AT5G03445, AT3G60150, ARI5, AT1G47485, AT5G35732, AT3G29385, AT3G31909, ATB BETA, AT5G37360, WLIM1, AT2G41580, AL4, AT2G10965, AT5G39493, AT4G18000, AT3G43320, AT5G04460, AT1G23390,
EDA40, AT4G30790, AT1G36730, AT1G51480, AT3G43546, MIR319a, PYL12, BUB3.2, UMAMIT12, AT4G33467, AT1G80040, AT5G07800, AT1G34660, AT1G62650, MAM1, SBE2.2, PIL5, AT5G11325, AT5G61290, AT4G06700, LBD5, AT3G09405, AT2G04700, AT3G44035, AT3G11800,
AT1G35617, RL1, AT2G26750, AT5G59680, APK, AT2G06845, NET1C, AT4G35785, AT3G04445, MIR319c, GSO2, ANAC087, AT3G28570, AT3G62620, AT5G60250, NET1B, AT3G59470, NAC012, AT4G13264, AT5G64600, AT3G19055, AT2G05050, RLP23, AT2G25970, UBQ7,
AT5G55050, AT1G30800, PRP39-2, AT1G60070, AT5G55505, AT1G63720, ABCG34, AT3G45940, MIR399a, AT1G02350, AT5G23955, PUM25, LGT8, AT1G07930, AT4G24700, RIPK, AT3G22810, AT4G01670, AT1G62975, AT2G05420, AT1G73066, AT5G53775, AT2G03010, AT5G28880, AT1G76140,
AT3G62430, AT4G33980, RD21A, AT4G25790, AT5G39240, CYP86B1, CLE11, LPR2, PMT6, AT2G09860, AT3G50764, AT4G22217, LSU1, AT2G45360, AT4G07770, AT1G77310, TET9, AT2G36470, iqd2, AT1G27595, PUX4, SCRL21, DGK3, PRXR1, AT3G17250,
TBL43, AT3G32895, AT3G13590, WRKY10, RPB5D, AT1G70390, PR1, AT4G05260, AT1G02460, J3, AT3G02065, AT4G08691, AGL36, NAC067, AT2G16620, GPT2, AT5G38565, AT1G44510, RS31, AT1G75510, AT1G59860, AT1G66235, AT1G59660, NAKR1, AT2G10205,
AT4G13455, RPP8, AT5G26260, AT5G63220, AT3G30213, AT2G06940, AT5G01440, CBSX3, AT3G56770, AT5G03837, AT3G07340, AT4G08022, CRK32, AT3G44180, TBL14, UMAMIT35, AT3G46190, AT2G23820, TOPP9, EMB2247, AT3G42721, AT3G14840, AT5G53750, AT3G44765, AT5G56240,
AT2G10340, AT5G15030, AT5G14280, AGL42, AT3G24510, PCL1, AT1G54820, AT1G57777, GLYI8, AT5G16500, PPX2, AT5G23027, AT2G31580, INT4, AT3G11860, AT5G37790, SNG1, DIM1A, AT5G45650, GSA2, AT5G63940, HAI2, SPL15, AT4G12065, PD1,
AT2G37990, AT5G38540, TPPJ, AT4G30400, AT3G03826, AT2G16365, AT2G09880, AT5G23850, GolS5, MYB118, AT3G30416, AT2G12385, AT3G20870, AT4G31760, AT4G24440, SYP41, AT5G45850, TRE1, AT1G53200, GDU1, AT5G59660, AT5G66564, SMZ, EDA12, VIP4,
PUM14, AT1G69818, AT4G24975, PES1, TNO1, AT5G56890, AT1G58235, GA3, AT1G35242, AT5G58005, ATL2, PPI2, AT3G04140, AT3G43850, AMS, GLN1;4, AT1G22870, AT2G36920, AT1G79520, AT1G52191, AT4G04545, GH3.4, AT4G22060, AT1G30090, AT2G42040,
AT2G31271, TCP12, AT1G13410, QWRF2, EXPA5, CYP718, AT3G28550, CYP702A4P, AT4G06498, AT2G37440, CK1, AT1G68970, AT3G43870, AT5G28823, LDA, SCRL3, MTO2, AT3G24390, AT5G35760, BEE1, AT1G22065, AT3G49950, AT5G24318, MYB14, CHX27,
AT4G20320, AT2G30985, AAE17, AT1G32420, AT2G17442, RTFL7, AT1G52210, AT4G14650, AT1G76954, AT5G22090, AT1G51090, AT5G44690, XTH1, GATA19, AT4G33830, TIFY10B, AT1G76360, VAB2, UBC8, ZKT, AT3G14820, AT1G25370, NPX1, CYP96A4, MMT,
AT5G34945, AT5G49600, AT1G63600, AT1G61190, AT4G17780, BAM4, ZF14, MES7, AT2G36695, AT1G01250, PDS3, AT3G58060, AT1G49330, AT2G06230, TGA10, AT5G06125, AT1G63810, AT1G19840, HAK5, AT5G65130, AT1G68220, AT4G08025, Cand1, NdhT, HB-3,
AT2G24750, SLAH4, MAT3, AT5G18540, RKF2, AT1G70220, AT3G44516, AT2G06960, AT1G30340, AT2G14793, RTL1, ARF17, AT1G72070, AT4G18080, AT4G21460, IAA2, GFA2, AT3G42400, AT4G28181, WHY3, AT1G06900, AT3G29769, HB-12, AT1G64300, BGLU21,
AT3G42090, AT2G04180, AT2G21780, AT3G49115, AT1G29060, AT1G57980, DCF, AT4G29735, AT1G47670, AT5G43560, AT2G36355, MAML-4, CAMS1, AT1G31245, AT3G46410, AT5G24570, AT4G11990, AtSPO22, AT4G01090, AT1G19170, AT1G05270, AT5G15190, AT1G06090, AT4G08347, AT1G36190,
SADHU5-1, AT2G05935, AT1G65870, WR3, AT2G24550, MCM9, AT1G04684, MYB28, RR16, AT4G34760, AT2G15870, AT1G33740, RAP2.7, AT3G48346, AT4G35160, AT2G19250, AT2G32340, AGP25, CER1, NAC007, AT1G56390, SLK1, AT1G14260, AT2G02880, AT5G06670,
AT1G69430, AT5G29624, AT1G33200, AT5G16280, CSLA11, MEF7, PEN2, AGY1, AT3G49770, AT5G38570, AT3G02460, TPPG, AT1G21010, AT5G03390, ANT, AT5G48270, AT1G67150, AT3G45110, AT1G48070, AT4G05620, AT1G55260, SPL14, RIN13, AT1G52070, PDF2,
AT4G13572, AT5G36260, AT1G06340, PAD3, AT3G58250, AT3G19870, AT4G31450, AT4G24140, NF-YA5, AT3G29755, AT3G15440, WOL, CYP705A5, AT2G06880, AT4G07324, AT2G43610, AT3G58640, AT2G04090, AT1G66345, AT1G72500, HVA22J, AT1G42100, AT2G47120, AT2G11800, AT3G42186,
AT1G19390, AT3G28005, MAX2, NIA2, CPL1, AT1G63430, AT4G38380, AT4G39361, TH7, AT5G11960, AT3G27930, PERK10, PBRP, PUB12, AT5G29560, PERK7, AT2G14692, CKX7, CDC2, ABF4, CYCD3;3, AT5G65300, AT4G05370, AT5G50500, AT1G17410,
AT4G10370, AT1G33590, AT1G78170, AT4G06549, AT4G24480, AT5G01460, AT3G17750, AT3G28220, AT4G18540, AT1G53050, AT1G31935, AT1G52343, RPT2, ZIP10, AT1G48170, AT3G53830, PLDBETA1, AT2G35130, AT4G19390, AT5G35580, AT2G40081, WIN1, CML43, AT5G43410, AT4G08056,
AT2G32150, AT3G06070, AT4G07540, AT5G18450, AT1G06990, AT3G02490, TET14, AT3G42886, MSI1, AT3G46390, ATKRS-1, AT1G55200, AT5G66710, ATX2, AT2G43990, CSLC12, ESM1, TT2, HVA22E, AT5G61910, AT1G52750, ABCI8, AT1G04625, AT4G37550, AT1G30200,
AT1G22440, AT2G31005, AT3G18020, AT1G33290, PPC2, AT4G22770, ATJ1, GATA4, AT5G42640, AT3G54210, AT4G28930, AT3G57250, AT1G70010, AT1G57830, GRP3S, DHDPS2, NGA3, AT3G66654, UCN, AT5G30207, AT2G24580, STH, AT5G44582, AT1G72130, AT1G62770,
AT4G30230, HT1, RCD1, UGT74F1, AT2G14930, CLE44, LZF1, SAUR36, INT2, AT2G43255, AT4G01985, YUC10, AT5G47306, PEX11E, AT5G04310, AGO7, AT5G22160, AT4G27810, AT1G28447, AT2G04290, MYB119, AT4G36000, UKL4, AT5G25100, AT1G08890,
TZP, CYP71A19, OFP3, AT4G04580, AGP4, AT4G09850, AT5G39532, AT5G25430, MYB19, AT5G35607, GLTP2, AT3G31910, AT4G13285, AT1G60150, AT5G38975, AT1G30440, FRO8, AT3G18720, AT2G37220, AT5G41050, AT3G42770, SVP, AT3G25790, AT2G14290, PIP2E,
AT5G52280, AT3G06620, AT1G37030, SK1, IPS1, AT2G01680, AT2G16690, AT2G13510, AT4G32920, AT2G44940, GL3, LCR81, CAM5, SCPL45, AT5G26320, RING1B, ABCC1, ACS7, AT1G28630, AT2G34290, AT4G08145, AT1G43610, AT2G11190, AT1G54640, EP1,
AT3G30848, HIPP22, AT5G37010, UMAMIT11, scpl31, AT4G10290, AT3G18235, AT4G22450, AT1G21060, MIR172b, SDE3, FOLB3, EXO70H7, AT1G35610, AT5G19880, MYB305, AT3G04990, AT1G51175, AT5G28710, RMI1, GRP5, AT3G45090, AT1G16670, ORP1B, AT1G12845,
YSL6, AT1G37038, AT2G38180, AT5G36130, AT5G39850, AT1G07280, MIR405d, ATL4, AT5G61890, LBD9, AT3G27450, PTAC12, PYR6, FLS2, VAMP713, AT1G10000, LEC2, WRKY40, AT2G26240, SAP7, AT3G07200, AT5G26150, AT3G25182, CYCT1;1, AT5G28910,
AT5G62130, AT1G75800, AT5G24450, NAC010, AT5G28700, AT3G46910, AT5G55530, KUF1, AT2G42360, AT3G28695, AT5G09755, AT4G26910, AT1G34400, TPK1, AT1G72010, KCS20, AT2G23160, AT3G44235, ADF1, ACI1, AT5G33406, AT1G31920, ATBRXL2, LOG2, Hsp89.1,
HA2, EMB2765, LysoPL2, ZCF61, AT2G16420, PCS1, AT3G57850, AT2G13770, AT1G49230, PAO2, AT4G04290, AT3G45248, GTL1, TRM18, AT1G78840, AT3G54760, SMU2, AT5G28520, IPT7, MYB96, AT4G24780, AT3G11420, POD1, AT1G32710, AT4G02830,
ABCI14, AT3G45670, AT1G74010, CRR7, AT3G58570, AT1G66310, AT5G09445, AT5G53150, AT4G16790, AT3G42727, AT3G05980, AT5G40680, AT4G12915, SYP31, AT3G44425, PHB7, AT1G29110, AT1G48195, AT5G28655, ATCSLA15, AT-HSFA5, AT1G11210, AT3G18145, AT1G44080, AT4G01455,
AT5G37478, UNE12, PSK1, AT5G40790, AT4G22030, AT4G25980, NDT1, AT3G06410, AT5G59450, AT1G46624, UGT71D1, MINE1, AT3G49350, LAC5, AT5G29708, SFP1, CBSX6, AT4G13600, AT2G33205, AT4G06674, AT1G52700, AT1G44707, RABA6b, AT2G06840, AT1G50740,
MGDC, AT5G13940, AT5G12970, LHT2, AT2G03130, AT4G32370, AT3G21970, WRKY74, AT5G33250, ATPI4K ALPHA, AT5G15780, UGT80B1, KDTA, ADR1-L3, AT1G51930, AT3G23360, AT4G14301, AT5G48710, AT4G23520, AT2G26790, AT1G63295, ASP3, COR27, AT5G27970, TBP1,
MMD1, AT5G52540, CYP71A27, AT1G11990, AT5G43180, AT2G10537, AT1G17940, AT2G17000, CPK5, AT1G46192, AT3G27680, AT3G02320, AT3G10120, AT2G31215, AGP41, AT4G11590, sks18, AT5G03640, AT4G34270, GLN1.3, AT2G04800, MYB42, AT5G64395, AT5G41380, AT1G51040,
AT5G35470, AT5G41060, AT3G49960, AT1G23724, AT2G10940, AT1G57780, AT3G29773, AT1G57530, AT2G05350, AT1G19960, TS1, ABCA3, SPDS3, AT1G20657, MAN5, AT1G23710, AT5G53420, AT2G15017, CRK, AT5G26090, AT3G43715, APC10, AT2G37140, AT5G10630, XERO1,
AT5G32800, CYP708A3, CSLD3, SPL9, PG1, AT5G21110, AT2G33400, AT2G39280, AGL61, SWEET8, AT1G36230, AT3G51325, AT1G14160, NRT1.5, XK-2, AT2G19010, AT1G48650, AT5G35570, AT2G28510, ABCI13, AT1G47810, PEX11D, AT4G02120, AT2G30780, ABCC2,
AT5G24890, UMAMIT1, AT5G53140, AT1G62010, AT2G12900, IAA9, HB24, AT1G80850, AT5G11090, AT5G25490, UPS5, AT1G31274, EXPA9, AT5G48515, AT1G29070, AT5G52415, AT4G10490, ZIP9, AT1G16650, CSLB03, AT4G30460, NCED2, VGDH1, AT1G31355, FAR4,
AT2G05845, AT2G26120, J11, AT1G32410, AT2G01240, FBA5, AT5G46910, AT3G22910, AT1G36495, CRF1, AT1G68570, AT1G15060, AT1G41870, AT2G18162, AT5G56325, AT2G41200, AT3G22160, AT5G59950, ACBP6, AT4G12290, BETA-TIP, AT2G36030, CBF1, AT5G36000, IAA32,
MEF18, AT4G02410, AT4G08910, LTPG2, AT3G52960, WIP5, PTB2, AT1G75090, AT5G17280, AT4G20200, AT5G60805, LEJ2, pPLAIIIbeta, AT2G15560, SLP2, AT3G04545, AT3G56720, AT4G06644, AT5G30584, AT3G04640, UMAMIT38, SCPL13, NCED5, STI, YUC6,
AT5G52055, MIR416, AT1G30016, AT2G07155, AHL19, AT1G14330, AT1G73480, AT2G07300, AT2G35605, RGL1, AT3G24040, AT1G77330, AT1G50910, EME1B, ARPN, ACL5, AT1G27660, AT5G22080, GRF2, AGP20, DER2.2, BKI1, AT4G26030, MTO3, AT3G46585,
AT4G03565, AT1G13390, AT1G26762, SAMC1, AT1G34510, AT5G53592, AT4G23510, AT5G22310, GSTU10, PUX2, DFB, AT3G52440, MAD1, AT2G07880, AT4G08360, ACAT2, FP6, AT4G03700, AT5G54569, AT3G54802, ETT, RAP2.4, CYP81D2, AT1G03720, MLO3,
AT5G45276, AT3G50651, AT1G28310, TRM20, AT3G15920, AT5G24680, AT5G22044, AT3G46340, AT2G28320, SVR7, AT1G22490, ASE1, CRB, AT5G41100, AT3G47940, ANNAT4, PER64, AT4G21192, AT5G39895, DOF4.4, AT1G28002, AT2G04250, AT2G05294, AT4G17150, FLP,
AT5G15240, SUT4, AT2G01810, AT3G63233, AT1G23935, HCF136, AT2G04470, AT4G01340, AT5G59790, AT1G52770, AT5G02710, AT1G47380, AT2G06090, FCA, AT3G43330, AT2G21580, AT1G64470, CYP86C1, AGL94, AT2G18840, OEP16-1, LBD29, AT3G08820, VAMP714, COP1,
AT1G03610, AT1G06590, RABG3d, AT1G75550, AT1G43575, AT2G26360, MSL9, LUL3, AT2G28590, PKR2, CMT2, AT5G03220, ELF4-L4, AT2G30430, BCP1, DG1, AT2G31850, AT3G27210, GCS1, SIP2;1, AT1G50750, AT3G06433, AT5G26620, AT2G30730, AT4G34555,
MIR779, AT5G29090, TEJ, AT1G51055, AT4G10130, AT2G46360, TAR1, AT5G22930, AT1G62050, PnsB5, RPE, OEP6, AT4G39060, AT2G04047, AT1G55440, AT3G06665, AT1G58122, AT3G28040, HMT3, AT5G64450, AGL21, AT1G36927, AT5G12940, AT5G06570, AT3G07620,
MYB67, MIR399b, AT4G17810, AT4G29650, AT5G55770, AT1G16260, AT2G46493, AT2G31345, AT5G28664, ABA4, RLK, AT1G77640, AT2G18969, AT5G35353, AT5G28940, AT3G04820, OCT1, CLC-C, SCL13, MEKK1, AT1G61350, RAD23C, GUS3, AT3G15900, MP,
AT5G05965, ALDH3H1, DEG11, ZF1, PDIL1-4, SVR3, AT4G22290, AGL20, NIT4, AT5G54145, AT2G25320, AT3G03920, AT4G09780, AT3G42100, AT5G04730, LAC10, DMT2, AT2G32240, LTP3, AT2G41800, AT1G22610, AT1G21738, AT4G32960, AT2G03110, DIP2,
AT4G29610, AT3G53403, AT4G15715, PEPR2, AT5G31702, MLO9, PP2-B13, MAKR1, AT4G21740, KUP6, AT5G58790, AT4G21250, ALC, AT5G67290, QUL2, FUC95A, AT2G16290, AT2G20463, ddf2, AT1G31710, AT2G03430, AT2G42520, AT3G62840, VPS41, MAPKKK20,
AT5G26640, AGL18, MUG1, AT4G21170, AT4G02490, RBCS3B, AT5G26610, emb2738, PHB3, BIR6, TLP-3, AT1G06420, QUA3, DRP3B, AT3G58560, SOS2, AT5G11600, AT3G02910, FAB1C, AT2G48100, RGP1, AT5G13980, AT3G12835, SSP, CINV1,
AT5G43520, MIR156d, AT1G35745, AT2G22210, TAT7, AT2G26215, BETA-VPE, CSR1, LSH9, PLP5, AT2G21220, AT2G19893, AT1G53010, AT1G04210, AT4G16500, AT5G54220, AT5G08660, BZIP28, APC2, AT1G27240, VPS24.1, BGLU33, AT4G00585, AT2G22160, DOF4.5,
AT3G44215, AT3G30737, AT3G27700, AT3G21380, AT1G09920, AT5G57340, AT1G64820, PHYA, AT1G17147, OCT2, UTR2, AT3G62160, AT5G05890, AT3G04480, MYB117, AT3G55870, AT3G58795, AT5G25280, WRKY55, JAL34, TGA9, AT4G09875, AT3G11930, SULTR1;3, AT4G12810,
AT2G04750, AT1G76405, AT3G15534, emb1211, XBAT35, AT5G04420, AT3G46270, AT1G43835, GIS2, pBRP2, SUC9, AT2G43860, AT2G06560, AT2G34123, AT3G20300, SEC1B, AT3G20885, AT2G11440, AT4G03610, AT1G01920, AT1G47813, AT1G43675, AT3G22150, PDCB5, AT5G49410,
AT-HSFB2B, ATSYP24, NTL8, CYP707A3, CYP76C1, AT5G01380, AT5G16590, SHP1, AT3G07230, AT4G06595, AT1G08900, AT2G16505, AT1G57790, TBL39, AT1G52050, ICR1, AT2G28310, AT4G22560, AT5G11610, AT2G21010, RSH1, AT2G16586, AT5G02220, AT4G22520, AT5G56060,
AT4G08340, EPF1, AT4G00940, AT4G24610, AT5G55410, AT2G13975, AT3G50710, AT5G35810, AT1G35590, SCPL49, CYP94D1, BRI1, AT1G05577, AT4G37380, SUS5, CYP735A1, ABCB16, RIC7, AT1G43845, AT3G15830, AT1G36450, HSP81-2, AT5G43920, AT1G72290, DPMS2,
PP2-A5, AT3G01202, AT5G51380, RD19, EHB1, AT4G08053, ACT3, AT2G04305, GLYI7, AT4G15700, FH3, RCI3, IOS1, AT4G27745, HDT4, AT4G07583, NodGS, SWEET4, ATXR2, AT3G14760, AT1G52140, AT5G40180, GLTP1, AT1G42525, RSL2,
AT1G22630, AT2G01160, WAKL4, AT5G14730, AT2G19790, AT5G18900, PAL3, AT4G24300, AGL15, AT2G04460, AT5G12980, sks7, GSR 1, AT3G01950, AT4G06676, AT1G31319, AT2G29970, IBH1, AT3G29265, AT5G11080, AT1G32740, AT5G41460, MIR169j, MPK7, AT2G32110,
AT5G63180, AT1G11160, AT1G58025, MLP43, AT1G12000, AT5G53380, AT4G21437, TRM9, PMS1, BGLU16, AT3G29618, AT5G25200, DCL4, AT5G48700, ECT8, AT1G58460, AT2G01250, NPSN11, cwINV4, AT2G28240, LSU4, FAD3, AT4G27657, AT5G42000, ACS,
AT5G13250, AT1G43660, AT3G48840, AT4G06658, BGLU9, AT4G19180, LCR50, AT1G28000, RALFL19, AT3G18790, AT3G27906, MAP65-7, AT4G30670, SWA1, AT1G47980, AT4G38100, AT5G35340, VTC2, AT5G07630, AT1G74050, XYP2, AT5G28960, AT4G28815, AT5G28260, SWEETIE,
ABCC6, AT2G37480, BGLU27, AT1G66130, NPC5, CYP71B13, AT1G42210, AT5G16090, AT1G70810, CM1, AT5G04160, ICU2, AT5G41710, AT2G16905, AT2G24748, CUC1, AT3G25290, AT1G63522, CID11, AT3G27270, AT1G01670, AT4G17560, PAP12, AT3G51700, AT1G32430,
ACR7, SWEET9, AT5G08240, KCS4, AT4G30250, AT5G62750, AT2G14045, AT4G01530, PP2-B1, LSU2, AT1G50930, AT1G18735, MIR403, AT1G35980, AT1G75891, CHAL, UBP13, AT1G16740, AT4G26950, AT2G11880, ERD5, AT3G51370, AT1G04670, ERF53, GDU6,
AT1G36910, TLL1, MUS81, AT4G03420, AT2G40530, PUP2, CYP705A25, AT59, SRS4, AT5G43175, XRN2, RECA2, AT2G24730, TOPP3, PRP2, AT4G33180, AT5G07670, AT3G43990, AT3G45243, AT1G67460, CW7, FSD2, AT1G15015, AT3G49930, TTN5,
TIC110, AT2G44920, AT2G07170, AGL14, BLOS2, AT1G65090, AT4G12790, AT3G59350, AT5G44286, AT1G52100, NADP-ME3, AT4G15075, NUDX14, AT5G55132, AT1G41790, AT4G02930, AT3G26134, AT5G52840, AT5G28671, AT2G29679, AT5G19095, AT1G77100, FBR12, AT2G21130, CDKC;1,
MT1C, LCR44, AT1G77200, MAC3B, AT3G05130, AT1G72180, ARA6, AT4G04300, AT3G19540, MEE27, AT3G25260, GlcNAc1pUT2, SWN, ENODL22, AT3G57940, AT5G61865, AT5G50990, AT5G27820, AT5G32610, AT3G50301, AT2G02620, AT5G57720, SULTR3;4, AT3G50620, AT1G77600,
AT5G47290, NIG, AT1G76970, LTP4, AT3G63400, AT5G15320, AT5G27238, AT3G18282, AT1G32110, AT2G29670, AT4G03870, LCR11, AT5G23650, AT4G35820, AT2G12470, PHYC, UXS1, AT2G25300, AT3G44980, RR24, MSH2, AT4G31240, AT4G19980, AT5G37440, AT4G19160,
AT4G19520, AT2G13431, AT2G30000, AT1G32585, AT2G14095, AT4G35837, COR314-TM2, LCV2, MES9, AT3G26539, AT5G20500, AT5G28470, HSC70-1, LOG1, AT2G13160, PGRL1B, AT1G17130, ALY2, AT1G45165, AT3G07460, SDG4, AT4G23470, AT4G03480, AT2G34655, AT3G43431,
AT1G76980, AT2G16190, MEKK3, AT2G14630, AT5G11070, AT5G19860, MYB31, AT1G14020, MYB54, AT4G18692, AT3G43123, AT5G53588, LCR57, AT1G51290, ZCF125, AT3G61035, MMZ3, AGL8, TPS4, AT5G33715, MEE50, AT5G58830, SEC61 BETA, GH9A4, AT5G25360,
AT3G43980, AT2G07180, TMKL1, RTFL19, AT5G50423, AT4G15730, AT3G52360, AT4G05470, AT3G17680, AT5G23890, MYB61, AT4G14250, MEI1, AT5G26890, AT4G06678, ARI12, AT5G28615, RPA, AT3G47550, AT1G29360, AT1G68240, AT5G58530, AT3G61721, XPO1A, Cand3,
AT5G06350, AT5G22200, AT2G36700, AT4G39810, DAW1, AT2G01870

Transcription factor: LHY (AT1G01060)
